COLLAGEN TRIMER
Homo sapiens, Enrichr library COMPARTMENTS Curated 2025

Set type: proteins located in a subcellular compartment
Resource: https://compartments.jensenlab.org/Search

Genes (34):
- COL10A1 (collagen type X alpha 1 chain)
- COL11A1 (collagen type XI alpha 1 chain)
- COL11A2 (collagen type XI alpha 2 chain)
- COL12A1 (collagen type XII alpha 1 chain)
- COL13A1 (collagen type XIII alpha 1 chain)
- COL14A1 (collagen type XIV alpha 1 chain)
- COL15A1 (collagen type XV alpha 1 chain)
- COL16A1 (collagen type XVI alpha 1 chain)
- COL18A1 (collagen type XVIII alpha 1 chain)
- COL19A1 (collagen type XIX alpha 1 chain)
- COL1A1 (collagen type I alpha 1 chain)
- COL1A2 (collagen type I alpha 2 chain)
- COL26A1 (collagen type XXVI alpha 1 chain)
- COL27A1 (collagen type XXVII alpha 1 chain)
- COL28A1 (collagen type XXVIII alpha 1 chain)
- COL2A1 (collagen type II alpha 1 chain)
- COL3A1 (collagen type III alpha 1 chain)
- COL4A1 (collagen type IV alpha 1 chain)
- COL4A2 (collagen type IV alpha 2 chain)
- COL4A3 (collagen type IV alpha 3 chain)
- COL4A4 (collagen type IV alpha 4 chain)
- COL4A5 (collagen type IV alpha 5 chain)
- COL4A6 (collagen type IV alpha 6 chain)
- COL5A1 (collagen type V alpha 1 chain)
- COL5A2 (collagen type V alpha 2 chain)
- COL5A3 (collagen type V alpha 3 chain)
- COL6A1 (collagen type VI alpha 1 chain)
- COL6A3 (collagen type VI alpha 3 chain)
- COL7A1 (collagen type VII alpha 1 chain)
- COL8A1 (collagen type VIII alpha 1 chain)
- COL9A1 (collagen type IX alpha 1 chain)
- COL9A2 (collagen type IX alpha 2 chain)
- COL9A3 (collagen type IX alpha 3 chain)
- LUM (lumican)
